Organism: Drosophila melanogaster
Source: FlyBase phenotype annotations (phenotypic class, or the anatomical structure affected)

Genes whose perturbation gives this phenotype (2):
- dpp (decapentaplegic): dpp<H46> PMID:14534137
- tsg (twisted gastrulation): tsg<2> PMID:9232597

Phenotype: mitotic domain 5
Large, bilaterally paired mitotic domain of the embryo lying on the dorsolateral surface immediately anterior to the cephalic furrow and on the contiguous anterior face of the cephalic furrow.
Identifier: FBbt:00000064
Parent terms: is a mitotic domain; part of stage 8 embryo
